phosphatidylinositol-3,5-bisphosphate binding (GO:0080025)
Homo sapiens, miEAA, GO Annotations indirect mature

microRNAs (447):
hsa-let-7a-5p, hsa-let-7b-5p, hsa-let-7f-5p, hsa-miR-1-3p, hsa-miR-103b, hsa-miR-106a-5p, hsa-miR-106b-5p, hsa-miR-1184, hsa-miR-1205, hsa-miR-122-3p, hsa-miR-122-5p, hsa-miR-1224-3p, hsa-miR-1226-3p, hsa-miR-1227-3p, hsa-miR-1237-5p, hsa-miR-124-3p, hsa-miR-1245a, hsa-miR-1247-3p, hsa-miR-1252-3p, hsa-miR-1257, hsa-miR-125a-3p, hsa-miR-1273h-3p, hsa-miR-1273h-5p, hsa-miR-1275, hsa-miR-1276,
hsa-miR-1277-5p, hsa-miR-128-3p, hsa-miR-1281, hsa-miR-1289, hsa-miR-1292-3p, hsa-miR-1293, hsa-miR-1296-3p, hsa-miR-1304-3p, hsa-miR-1307-3p, hsa-miR-130b-3p, hsa-miR-130b-5p, hsa-miR-1323, hsa-miR-1343-3p, hsa-miR-138-2-3p, hsa-miR-139-3p, hsa-miR-143-5p, hsa-miR-145-5p, hsa-miR-1468-3p, hsa-miR-1470, hsa-miR-148a-3p, hsa-miR-148b-3p, hsa-miR-149-3p, hsa-miR-149-5p, hsa-miR-150-5p, hsa-miR-155-5p,
hsa-miR-15a-5p, hsa-miR-15b-5p, hsa-miR-16-5p, hsa-miR-17-3p, hsa-miR-17-5p, hsa-miR-186-3p, hsa-miR-190a-3p, hsa-miR-1914-3p, hsa-miR-1915-3p, hsa-miR-1915-5p, hsa-miR-192-5p, hsa-miR-193b-3p, hsa-miR-194-3p, hsa-miR-195-5p, hsa-miR-1972, hsa-miR-1976, hsa-miR-19a-3p, hsa-miR-19b-3p, hsa-miR-204-3p, hsa-miR-205-3p, hsa-miR-208a-3p, hsa-miR-208b-3p, hsa-miR-20a-5p, hsa-miR-20b-5p, hsa-miR-21-5p,
hsa-miR-210-5p, hsa-miR-215-5p, hsa-miR-218-5p, hsa-miR-221-3p, hsa-miR-2276-3p, hsa-miR-23a-3p, hsa-miR-24-3p, hsa-miR-25-3p, hsa-miR-26b-5p, hsa-miR-27a-3p, hsa-miR-27b-3p, hsa-miR-2861, hsa-miR-301a-5p, hsa-miR-301b-5p, hsa-miR-302a-3p, hsa-miR-302b-3p, hsa-miR-302c-3p, hsa-miR-302d-3p, hsa-miR-302e, hsa-miR-30a-5p, hsa-miR-30b-3p, hsa-miR-3116, hsa-miR-3120-3p, hsa-miR-3135b, hsa-miR-3150a-5p,
hsa-miR-3150b-5p, hsa-miR-3151-5p, hsa-miR-3157-3p, hsa-miR-3158-5p, hsa-miR-3161, hsa-miR-3163, hsa-miR-3165, hsa-miR-3166, hsa-miR-3175, hsa-miR-3180, hsa-miR-3180-3p, hsa-miR-3180-5p, hsa-miR-3184-5p, hsa-miR-3185, hsa-miR-3194-3p, hsa-miR-3196, hsa-miR-3198, hsa-miR-323a-3p, hsa-miR-328-5p, hsa-miR-329-3p, hsa-miR-335-5p, hsa-miR-345-5p, hsa-miR-34a-5p, hsa-miR-34c-5p, hsa-miR-3529-3p,
hsa-miR-361-3p, hsa-miR-3611, hsa-miR-362-3p, hsa-miR-3622a-3p, hsa-miR-3622b-3p, hsa-miR-363-5p, hsa-miR-3650, hsa-miR-3652, hsa-miR-3660, hsa-miR-3661, hsa-miR-3663-5p, hsa-miR-3667-5p, hsa-miR-3689a-3p, hsa-miR-3689a-5p, hsa-miR-3689b-3p, hsa-miR-3689b-5p, hsa-miR-3689c, hsa-miR-3689e, hsa-miR-3689f, hsa-miR-3692-3p, hsa-miR-371a-5p, hsa-miR-371b-5p, hsa-miR-372-3p, hsa-miR-372-5p, hsa-miR-373-3p,
hsa-miR-373-5p, hsa-miR-374a-5p, hsa-miR-374b-5p, hsa-miR-375-3p, hsa-miR-376a-3p, hsa-miR-376b-3p, hsa-miR-377-3p, hsa-miR-377-5p, hsa-miR-378a-5p, hsa-miR-383-3p, hsa-miR-3908, hsa-miR-3909, hsa-miR-3921, hsa-miR-3926, hsa-miR-3934-5p, hsa-miR-3936, hsa-miR-3941, hsa-miR-423-5p, hsa-miR-424-5p, hsa-miR-4256, hsa-miR-4271, hsa-miR-4279, hsa-miR-4282, hsa-miR-4283, hsa-miR-4284,
hsa-miR-4290, hsa-miR-4294, hsa-miR-4309, hsa-miR-432-3p, hsa-miR-433-3p, hsa-miR-4422, hsa-miR-4430, hsa-miR-4437, hsa-miR-4438, hsa-miR-4446-5p, hsa-miR-4447, hsa-miR-4472, hsa-miR-4481, hsa-miR-4483, hsa-miR-4485-5p, hsa-miR-4488, hsa-miR-4489, hsa-miR-449a, hsa-miR-449b-5p, hsa-miR-4504, hsa-miR-4512, hsa-miR-451b, hsa-miR-4523, hsa-miR-4524a-5p, hsa-miR-4524b-5p,
hsa-miR-4525, hsa-miR-4526, hsa-miR-4528, hsa-miR-4534, hsa-miR-4535, hsa-miR-4638-5p, hsa-miR-4641, hsa-miR-4643, hsa-miR-4645-5p, hsa-miR-4646-5p, hsa-miR-4651, hsa-miR-4652-3p, hsa-miR-4653-5p, hsa-miR-4659a-3p, hsa-miR-4659b-3p, hsa-miR-466, hsa-miR-4665-5p, hsa-miR-4667-3p, hsa-miR-4668-3p, hsa-miR-4668-5p, hsa-miR-4673, hsa-miR-4674, hsa-miR-4676-5p, hsa-miR-4677-3p, hsa-miR-4679,
hsa-miR-4682, hsa-miR-4685-5p, hsa-miR-4691-5p, hsa-miR-4695-3p, hsa-miR-4697-5p, hsa-miR-4715-3p, hsa-miR-4722-3p, hsa-miR-4723-5p, hsa-miR-4725-3p, hsa-miR-4726-3p, hsa-miR-4728-5p, hsa-miR-4731-5p, hsa-miR-4745-5p, hsa-miR-4747-5p, hsa-miR-4753-3p, hsa-miR-4755-5p, hsa-miR-4761-3p, hsa-miR-4762-3p, hsa-miR-4768-5p, hsa-miR-4771, hsa-miR-4786-3p, hsa-miR-4787-5p, hsa-miR-4789-3p, hsa-miR-4800-5p, hsa-miR-485-3p,
hsa-miR-485-5p, hsa-miR-488-5p, hsa-miR-492, hsa-miR-493-5p, hsa-miR-494-3p, hsa-miR-497-5p, hsa-miR-498-5p, hsa-miR-4999-3p, hsa-miR-499a-5p, hsa-miR-5003-3p, hsa-miR-5006-3p, hsa-miR-500b-3p, hsa-miR-5010-5p, hsa-miR-5011-5p, hsa-miR-503-5p, hsa-miR-504-3p, hsa-miR-505-5p, hsa-miR-5089-5p, hsa-miR-511-3p, hsa-miR-512-3p, hsa-miR-513c-5p, hsa-miR-514b-5p, hsa-miR-518a-5p, hsa-miR-5193, hsa-miR-5194,
hsa-miR-5195-3p, hsa-miR-5196-5p, hsa-miR-5197-5p, hsa-miR-519d-3p, hsa-miR-520a-3p, hsa-miR-520a-5p, hsa-miR-520b-3p, hsa-miR-520c-3p, hsa-miR-520d-3p, hsa-miR-520d-5p, hsa-miR-520e-3p, hsa-miR-520f-3p, hsa-miR-520g-3p, hsa-miR-520h, hsa-miR-524-5p, hsa-miR-525-5p, hsa-miR-526b-3p, hsa-miR-527, hsa-miR-548aj-5p, hsa-miR-548ao-3p, hsa-miR-548au-3p, hsa-miR-548aw, hsa-miR-548c-3p, hsa-miR-548e-5p, hsa-miR-548f-5p,
hsa-miR-548g-5p, hsa-miR-548o-3p, hsa-miR-548s, hsa-miR-548x-5p, hsa-miR-549a-3p, hsa-miR-552-5p, hsa-miR-5571-5p, hsa-miR-5589-5p, hsa-miR-568, hsa-miR-5681a, hsa-miR-5691, hsa-miR-5693, hsa-miR-5698, hsa-miR-575, hsa-miR-591, hsa-miR-595, hsa-miR-598-3p, hsa-miR-600, hsa-miR-603, hsa-miR-608, hsa-miR-6083, hsa-miR-6086, hsa-miR-6127, hsa-miR-6131, hsa-miR-6134,
hsa-miR-615-3p, hsa-miR-616-5p, hsa-miR-619-5p, hsa-miR-625-5p, hsa-miR-631, hsa-miR-636, hsa-miR-637, hsa-miR-640, hsa-miR-642a-3p, hsa-miR-642a-5p, hsa-miR-642b-3p, hsa-miR-646, hsa-miR-648, hsa-miR-6499-3p, hsa-miR-6502-3p, hsa-miR-6506-5p, hsa-miR-6507-3p, hsa-miR-6513-3p, hsa-miR-6514-5p, hsa-miR-659-5p, hsa-miR-6719-3p, hsa-miR-6727-3p, hsa-miR-6727-5p, hsa-miR-6730-3p, hsa-miR-6732-5p,
hsa-miR-6734-5p, hsa-miR-6738-5p, hsa-miR-6741-3p, hsa-miR-6742-3p, hsa-miR-6745, hsa-miR-6747-3p, hsa-miR-6748-5p, hsa-miR-6749-3p, hsa-miR-6752-3p, hsa-miR-6752-5p, hsa-miR-6753-5p, hsa-miR-6756-5p, hsa-miR-6758-5p, hsa-miR-6762-5p, hsa-miR-6764-5p, hsa-miR-6765-3p, hsa-miR-6766-5p, hsa-miR-6773-3p, hsa-miR-6778-3p, hsa-miR-6779-5p, hsa-miR-6780a-3p, hsa-miR-6780a-5p, hsa-miR-6780b-5p, hsa-miR-6782-5p, hsa-miR-6783-3p,
hsa-miR-6785-5p, hsa-miR-6790-3p, hsa-miR-6791-3p, hsa-miR-6792-3p, hsa-miR-6795-5p, hsa-miR-6799-5p, hsa-miR-6801-3p, hsa-miR-6805-3p, hsa-miR-6807-5p, hsa-miR-6809-3p, hsa-miR-6810-3p, hsa-miR-6816-5p, hsa-miR-6817-3p, hsa-miR-6818-5p, hsa-miR-6821-3p, hsa-miR-6825-5p, hsa-miR-6829-3p, hsa-miR-6833-3p, hsa-miR-6836-3p, hsa-miR-6837-5p, hsa-miR-6838-5p, hsa-miR-6840-3p, hsa-miR-6842-5p, hsa-miR-6843-3p, hsa-miR-6845-5p,
hsa-miR-6846-5p, hsa-miR-6848-3p, hsa-miR-6848-5p, hsa-miR-6852-3p, hsa-miR-6852-5p, hsa-miR-6856-5p, hsa-miR-6861-3p, hsa-miR-6867-5p, hsa-miR-6870-5p, hsa-miR-6871-5p, hsa-miR-6873-3p, hsa-miR-6875-3p, hsa-miR-6879-3p, hsa-miR-6880-5p, hsa-miR-6883-5p, hsa-miR-6884-5p, hsa-miR-6885-5p, hsa-miR-6887-5p, hsa-miR-6890-3p, hsa-miR-7-5p, hsa-miR-7106-5p, hsa-miR-7108-3p, hsa-miR-7109-5p, hsa-miR-7110-3p, hsa-miR-7110-5p,
hsa-miR-7111-5p, hsa-miR-7151-3p, hsa-miR-744-5p, hsa-miR-760, hsa-miR-764, hsa-miR-766-3p, hsa-miR-769-3p, hsa-miR-7843-3p, hsa-miR-7851-3p, hsa-miR-7977, hsa-miR-8055, hsa-miR-8057, hsa-miR-8070, hsa-miR-8071, hsa-miR-8079, hsa-miR-8082, hsa-miR-8485, hsa-miR-874-3p, hsa-miR-92a-2-5p, hsa-miR-92a-3p, hsa-miR-93-5p, hsa-miR-939-3p
